Organism: Drosophila melanogaster
Source: Gene Ontology annotations
Aspect: biological process
Evidence codes: IBA biological aspect of ancestor; IDA direct assay; IMP mutant phenotype

Genes annotated directly (4):
- CG6420 (uncharacterized protein): involved in, IDA PMID:37798281; IBA
- CG9062 (uncharacterized protein): involved in, IDA PMID:37798281
- hpo (hippo): involved in, IMP PMID:26125558
- Usp12-46 (Ubiquitin-specific protease 12/46): involved in, IDA PMID:37798281

Further genes annotated to more specific terms (13):
- CG14105 (uncharacterized protein)
- CG8209 (uncharacterized protein)
- CkIIalpha (casein kinase IIalpha)
- crb (crumbs)
- CSN4 (COP9 signalosome subunit 4)
- CSN5 (COP9 signalosome subunit 5)
- eIF3h (eukaryotic translation initiation factor 3 subunit h)
- hpRNA:CR32205 (hairpin RNA:CR32205)
- hpRNA:CR33940 (hairpin RNA:CR33940)
- lncRNA:Vinr (VSR interacting RNA)
- mir-306 (mir-306 stem loop)
- mir-79 (mir-79 stem loop)
- Usp47 (Ubiquitin specific protease 47)

GO term: negative regulation of ubiquitin-dependent protein catabolic process
Any process that stops, prevents, or reduces the frequency, rate or extent of ubiquitin-dependent protein catabolic process.
Identifier: GO:2000059
Parent terms: is a negative regulation of protein catabolic process; is a regulation of ubiquitin-dependent protein catabolic process
Regulates: negatively regulates ubiquitin-dependent protein catabolic process
Child terms with annotated genes: negative regulation of proteasomal ubiquitin-dependent protein catabolic process (13)
